Gene set: N-terminal protein amino acid modification
Species: Homo sapiens
Database: Harmonizome dataset GO Biological Process Annotations 2025
Description: The alteration of the N-terminal amino acid residue in a protein. (Gene Ontology, GO_0031365)
Link: http://amigo.geneontology.org/amigo/term/GO:0031365
Set type: biological process
Association: gene-biological process associations from curated gene annotations
Measurement: association by literature curation

Genes (13):
- METAP1 (methionyl aminopeptidase 1)
- METAP1D (methionyl aminopeptidase type 1D, mitochondrial)
- NAA20 (N-alpha-acetyltransferase 20, NatB catalytic subunit)
- METAP2 (methionyl aminopeptidase 2)
- NAA15 (N-alpha-acetyltransferase 15, NatA auxiliary subunit)
- NAA10 (N-alpha-acetyltransferase 10, NatA catalytic subunit)
- NAA60 (N-alpha-acetyltransferase 60, NatF catalytic subunit)
- NAA50 (N-alpha-acetyltransferase 50, NatE catalytic subunit)
- AANAT (aralkylamine N-acetyltransferase)
- PDF (peptide deformylase, mitochondrial)
- NAA11 (N-alpha-acetyltransferase 11, NatA catalytic subunit)
- NAA16 (N-alpha-acetyltransferase 16, NatA auxiliary subunit)
- NTMT2 (N-terminal Xaa-Pro-Lys N-methyltransferase 2)
